(3E)-4,8-dimethyl-1,3,7-nonatriene synthase activity
Arabidopsis thaliana, Gene Ontology annotations

Catalysis of the reaction: (E)-nerolidol + NADPH + O2 = (3E)-4,8-dimethylnona-1,3,7-triene + NADP+ + 2 H2O. It is unknown whether this reaction proceeds by the direct release of the 4-carbon compound but-1-en-3-one, or whether the substrate is first degraded to C11-geranylacetone and then cleaved to produce (3E)-4,8-dimethylnona-1,3,7-triene (DMNT) and acetone.

Identifier: GO:0097008
Synonyms: (3E)-4,8-dimethylnona-1,3,7-triene synthase activity
Parent terms: is a oxidoreductase activity, acting on paired donors, with incorporation or reduction of molecular oxygen, NAD(P)H as one donor, and incorporation of one atom of oxygen
Aspect: molecular function
Evidence codes: IDA direct assay

Genes annotated directly (1):
- CYP82G1 (cytochrome P450, family 82, subfamily G, polypeptide 1): enables, IDA PMID:21088219
